Organism: Mus musculus
Source: Enrichr library MGI Mammalian Phenotype Level 4 2024
Set type: genes associated with a phenotype
Resource: http://www.informatics.jax.org/

Genes (186):
Abcd1, Acer3, Adcy5, Adh7, Adra1d, Alk, Ap4e1, Apod, Apoe, Aspa, Atm, Atp2b1, Atxn3, Bach2, Bckdk, Bdnf, Bicdl1, Cacna1a, Cacng2, Camk2b, Camk4, Caskin1, Cbarp, Cbr3, Ccdc198,
Ccdc28a, Cdh23, Cdh4, Cfap119, Ciz1, CKMT1A, Clcn1, Clcn6, Cldn12, Clpp, Cnr1, Col1a1, Comt, Coq9, Cpe, Cplx2, Creb1, Crebbp, Crhr2, Cx3cl1, Cybb, Dbn1, Disc1, Dixdc1, Dlg4,
Dpp8, Drd1, Drd2, Drd4, Dyrk1a, Ehmt1, Elfn1, Elovl5, Emc3, Espn, Esr1, Esr2, Esrra, Fa2h, Flnc, Foxd2, Gaa, Gabrb3, Galr2, Gde1, Gdf5, Ghrhr, Gjb6, Gjc2, Glb1,
Gng8, Gpr88, Gprasp1, Gria1, Gria4, Grid2, Grin1, Grin2a, Grin2c, Grin2d, Gtf2i, Gtf2ird1, Hdac4, Hdgf, Hexa, Hip1, Hmga2, Hmgn1, Hprt1, Hrh1, Hsd17b1, Htr1a, Htt, Idua, Ifng,
Il2ra, Ireb2, Isca1, Kcne1, Kcnh7, Kcnj11, Kcnn2, Khdrbs2, Lep, Lmo1, Lrrc41, Lrrc49, Maged1, Magel2, Matr3, Pcm1, Mecp2, Mfsd2a, Miga1, Minar2, Mmaa, Mtm1, Myg1, Ndufs1, Neurod2,
Nipsnap3a, Nlgn3, Npepps, Npy, Nrcam, Ogg1, Olfm2, Otop1, Park7, Pcsk1n, Pde10a, Pepd, Phf14, Phf6, Pitrm1, Pitx3, Pla2g6, Plat, Prnp, Psip1, Ptpra, Rnf10, Rtn4r, Scarb1, Scube3,
Selenon, Selenop, Setd6, Sez6, Shank3, Slc12a5, Slc18a2, Slc5a5, Slc6a2, Slc6a3, Smn1, Snap25, Sp4, Sstr2, Strbp, Susd4, Tars3, Tbck, Tg, Thrb, THUMPD3-AS1, Tnf, Tnks, Tpp1, Trib2,
Trmt1l, Tyw1, Ube3a, Ube3c, Ubr1, Vangl2, Vdr, Vezt, Vps35, Wfs1, Wsb2

Gene list: Decreased Vertical Activity MP:0002757
